GTF3A (general transcription factor IIIA)
Homo sapiens, TransmiR v3, ChIP-seq

Level 1: binding at a predicted promoter (2):
hsa-mir-12136, hsa-mir-4485
